Organism: Homo sapiens
Source: Rat Genome Database disease ontology annotations
Evidence codes: IAGP association of genotype and phenotype

Genes annotated directly (2):
- GAD1 (glutamate decarboxylase 1): IAGP from ClinVar; IAGP from ClinVar PMID:16199547; IAGP from ClinVar PMID:17576681; 2 more
- HPDL (4-hydroxyphenylpyruvate dioxygenase like): IAGP from ClinVar; IAGP from OMIM; IAGP from ClinVar PMID:25741868; 1 more

Disease: Neurodevelopmental Disorder with Progressive Spasticity and Brain White Matter Abnormalities
An autosomal recessive disorder characterized by impaired psychomotor development apparent in infancy. Affected individuals show poor overall growth, progressive microcephaly, and axial hypotonia, with later onset of spasticity. Brain imaging shows variable white matter abnormalities, including thin corpus callosum and poor myelination
Identifier: DOID:9004548
Synonyms: CPSQ1; NEDSWMA; quadriplegic spastic cerebral palsy 1
Parent terms: is a spastic quadriplegic cerebral palsy; is a Leukoencephalopathies; is a Neurodevelopmental Disorders; is a Muscle Spasticity
